Organism: Mus musculus
Source: MSigDB 2026.2.Mm, Mammalian Phenotype Ontology

Members (20):
- L1cam (L1 cell adhesion molecule)
- Nrtn (neurturin)
- Ror2 (receptor tyrosine kinase-like orphan receptor 2)
- Idnk (IDNK gluconokinase)
- Spns2 (SPNS lysolipid transporter 2, sphingosine-1-phosphate)
- Hsd3b6 (hydroxy-delta-5-steroid dehydrogenase, 3 beta- and steroid delta-isomerase 6)
- Sod1 (superoxide dismutase 1, soluble)
- Far2 (fatty acyl CoA reductase 2)
- Awat2 (acyl-CoA wax alcohol acyltransferase 2)
- Ltbp3 (latent transforming growth factor beta binding protein 3)
- Ccl21a (C-C motif chemokine ligand 21 (serine))
- Rad23b (RAD23 homolog B, nucleotide excision repair protein)
- Adcyap1 (adenylate cyclase activating polypeptide 1)
- Kcna1 (potassium voltage-gated channel, shaker-related subfamily, member 1)
- Aire (autoimmune regulator)
- Id3 (inhibitor of DNA binding 3)
- Acta1 (actin alpha 1, skeletal muscle)
- Aqp5 (aquaporin 5)
- Nsun2 (NOL1/NOP2/Sun domain family member 2)
- Nfkbiz (nuclear factor of kappa light polypeptide gene enhancer in B cells inhibitor, zeta)

Gene list: MP_ABNORMAL_TEAR_PRODUCTION
an anomaly in the amount of fluid produced in the eye
Exact source: MP:0020218
